Organism: Homo sapiens
Source: Enrichr library Rummagene transcription factors
Set type: gene sets mined from supplementary tables of open-access papers
Resource: https://rummagene.com/

Genes (389):
ABCB9, ABCG1, ABHD11, ABHD12, ACAD8, ACKR5, ACTR6, ADAM15, ADIG, ADRA2C, AFTPH, AGFG1, AGPAT2, AGR2, AIF1L, AJAP1, AK4, AK4P3, AKAP12, AKR1B1, ANK1, ANKRD27, ANXA1, APBB2, ASAP3,
ASB8, ASB9, ASIP, ASPHD2, ATF1, ATP11B, ATXN1L, AUTS2, AVPR1B, AZGP1, B4GALT1, BCAP31, BCAT2, BCL3, BICD2, BLNK, BNC1, BPIFB2, BUB1, C1QTNF3, CAMKK2, CAMP, CAP1, CBX4, CBY3,
CCDC149, CCDC17, CCDC177, CCKBR, CCNB1IP1, CCR1, CCR7, CDK14, CDK2AP2, CDSN, CFAP210, CFAP45, CHCHD5, CHST12, CLDN5, CLDN8, CNNM1, CNOT12, COX7A2, COX7A2P2, CPSF7, CR1, CR1L, CREB3L2, CREG1,
CSK, CXCL5, CXCL6, CYB561D1, CYB5A, CYB5R3, CYP4B1, CYTH4, DAP, DCLRE1B, DCST1, DDAH1, DNAH12, DOCK9, DPY19L3, DSC1, DUOX1, DUS1L, DYNLL2, DYRK1B, EBF2, EDN3, EFCAB12, EGLN3, EIF4E,
ELP4, EML4, EPHX1, EVA1C, FAAP24, FAM107A, FAM178B, FAM89A, FANCF, FBXO32, FCRLB, FERMT2, FITM2, FKBP5, FPR2, FPR3, FXN, FYRD1, GADD45G, GAS2L1, GATD3, GBF1, GIMAP5, GIPC1, GLRX2,
GNAL, GNAT1, GNE, GP6, GPCPD1, GPIHBP1, GPR65, GTF2I, H2AJ, HABP2, HAUS3, HIF3A, HOOK1, HOPX, HRH3, HSPG2, HYPK, IFI35, IFRD1, IFT81, IGSF9, IKBKE, IKZF1, IL15RA, IL20RA,
IL6R, IRF2, ISCU, ITGB1, ITGB3, ITGB8, JMJD8, JPH4, KCNN2, KCNQ3, KCNS3, KCTD1, KLHL2, KLK1, KMT5A, KRT28, KRT8, KRTAP10-1, KRTAP10-10, KRTAP10-11, KRTAP10-12, KRTAP10-2, KRTAP10-3, KRTAP10-4, KRTAP10-5,
KRTAP10-6, KRTAP10-8, KRTAP10-9, KRTAP9-2, KRTAP9-3, KRTAP9-4, KRTAP9-6, KRTAP9-7, KRTAP9-8, KRTAP9-9, LDLRAD3, LEFTY1, LEP, LGALS3, LGI4, LGR5, LIPT1, LMBR1, LOXHD1, LRP1, LRRK1, LY75, LY75-CD302, LYN, LYRM7,
MAL2, MAMDC2, MAPK10, MBP, MCM5, MESP2, METRNL, MFSD2B, MICA, MICAL2, MICB, MIDEAS, MIGA2, MKRN1, MKRN4P, MKS1, MMP28, MPZL2, MRGPRD, MRPS23, MTHFR, MTMR9, MYH9, MYLK, NAAA,
NARF, NDFIP2, NEBL, NEK10, NEK6, NHSL3, NIBAN2, NOS1AP, NPR2, NTNG2, NUDT16, NUP210, OMA1, OR52K1, OR52K2, OTOR, OVGP1, PAH, PAXX, PCNX2, PDE6A, PF4, PF4V1, PGAP6, PGC,
PGM3, PHACTR4, PHC2, PHF1, PICALM, PITPNA, PLCB4, PLEKHO2, PLIN2, PLK2, POLDIP3, POLR2M, POMK, PPARGC1B, PPOX, PPP1R21, PPP2R2C, PRKAG2, PRKCD, PRLR, PROP1, PRPSAP1, PTPN3, PTPN5, QTGAL,
RAD52, RAPGEF1, RAPGEF3, RASSF4, RERE, RFK, RGS3, RGS7BP, RHOBTB3, RIN2, RNASE12, RND1, RPIA, RPS19BP1, RXFP4, RYBP, RYR3, SAR1A, SAXO2, SAXO6, SCGN, SCOC, SCYL1, SEMA4B, SESN1,
SFXN5, SHISA3, SHROOM1, SIDT2, SLAIN1, SLC27A6, SLC34A1, SLC37A2, SLC7A8, SMAD5, SNTG2, SPATA32, SPG21, SPON2, SPOP, SRD5A1, ST6GAL1, ST6GALNAC1, STEAP4, STRN, STX6, SYPL1, TAFA4, TBC1D20, TBC1D9B,
TCHHL1, TESC, TGM7, THBS1, THRAP3, THUMPD1, TMCO4, TMEM100, TMEM121B, TMEM125, TMEM204, TMEM217, TMEM217B, TMEM235, TMPRSS4, TNFAIP8, TNFRSF9, TNP1, TNRC6B, TP53INP1, TPM1, TPM4, TPRKB, TRAFD1, TRIM52,
TRIM59, TRIT1, TRPV5, TSPYL5, TSSK1A, TSSK1B, TTLL1, TTLL11, TTLL6, TUT1, TXNRD3, UBE2F, UBE4A, ULBP1, ULBP2, ULBP3, USP54, UTP14A, UTP14C, UTP3, VGLL4, VPS26B, VPS37B, WASF2, WASHC3,
WBP1L, WDR26, WFDC12, XYLT2, YES1, ZBTB3, ZC2HC1C, ZC3HAV1, ZDHHC21, ZNF18, ZNF410, ZNF579, ZNF696, ZNF768

Set: PMC4390530-NIHMS667786-supplement-1.xlsx-Sheet1-Supplementary Table 2 Genes Closest To AR Induced ASH2L Peaks AR
Study: PMC4390530
